malabsorption
Homo sapiens, Harmonizome dataset GeneRIF Biological Term Annotations

Impaired ability to absorb one or more nutrients from the intestine. (Human Phenotype Ontology, HP_0002024)

Set type: biological term
Association: gene-biological term associations from literature-supported statements describing functions of genes
Measurement: association by literature curation

Genes (12):
CYP7A1, SLC46A1, CUBN, CFTR, CBLIF, SLC5A1, COX4I2, SLC19A1, SAR1B, AMN, CEL, PDK4
